Gene set: LINC01511
Species: Homo sapiens
Database: Enrichr library lncHUB lncRNA Co-Expression
Set type: genes whose expression correlates most with the named gene across public RNA-seq samples
Resource: https://amp.pharm.mssm.edu/lnchub/

Genes (100):
TEX28 PAX1 RNASE12 PASD1 SLC35D4 MYOM2 PARP16 SRD5A1 SLC15A5 ZNF606 MPV17L ZNF200 ZNF75A SERHL2 NOS3 NOTO CLEC4C PNLIPRP3 GRAMD2A CCNF ABCC11 OR2J3 TBC1D24 NKX2-4 CDKL2
UGT2B28 LRIF1 TBC1D32 OR4N4 FABP7 TFPI2 VSX2 GGTLC1 ZNF626 TKTL1 TLR7 ZNF518B SLCO1B7 PNMA6E SCP2 LINC02203 ALDH3B2 ACSL3 HEATR4 ZNF479 STAG3 AACS P2RY6 SLCO1B3-SLCO1B7 PXMP4
TMEM86A ELOVL5 AADAT LINC03040 TEX19 GSTM5 IDI1 NSUN2 CADPS2 APOD NDUFAF6 EPHB4 ALCAM FKBP5 ATP1A4 ALOX15B MUCL1 ZNF613 ATP13A4 GSTT2B PRR20G IGSF22 PLCH1 SPINK8 SDR16C5
OLFML3 H4C8 H2AC8 CLPSL1 ACSM1 TLE7 H3-4 SIGLEC15 MS4A18 RNF148 UGT2B11 LGSN RLN3 TDRD9 DHRS2 SULT1C3 AKR1B15 WDR87 WFDC6 MAP3K7 C1orf116 AZGP1 GSTT2 GUSB PAX7
